thymidylate synthase activity
Pseudomonas aeruginosa PAO1, Gene Ontology annotations

Catalysis of the reaction: 5,10-methylenetetrahydrofolate + dUMP = 7,8-dihydrofolate + thymidylate.

Identifier: GO:0004799
Parent terms: is a 5,10-methylenetetrahydrofolate-dependent methyltransferase activity
Aspect: molecular function
Evidence codes: IBA biological aspect of ancestor; IEA electronic annotation

Genes annotated directly (1):
- thyA (thymidylate synthase): enables, IEA; IBA
